Organism: Homo sapiens
Source: Probes & Drugs

Targets (5):
- GRIA1 (glutamate ionotropic receptor AMPA type subunit 1): antagonist; cellular pActivity 6.21
- GRIA2 (glutamate ionotropic receptor AMPA type subunit 2): antagonist; drug target
- GRIA3 (glutamate ionotropic receptor AMPA type subunit 3): inhibitor; cellular pActivity 5.68
- GRIA4 (glutamate ionotropic receptor AMPA type subunit 4): antagonist; drug target
- PDE4D (phosphodiesterase 4D): biochemical pActivity 4.89

Compound: PERAMPANEL
